Relations of Homo sapiens CDHR2 in MSigDB transcription factor motif sets, through Pathway Commons

CDHR2 has its expression controlled by MAZ.